Organism: Mus musculus
Source: RegNetwork

Targets (14):
Cnot1, Cnot10, Cnot11, Cnot12, Cnot3, Cnot4, Cnot6, Cnot6l, Cnot7, Cnot8, Cnot9, Eif4e, Eif4g1, Pabpc1

Regulator: Cnot2 (CCR4-NOT transcription complex, subunit 2)
